Gene list: MP_ABNORMAL_HYPOTHALAMUS_MORPHOLOGY
Species: Mus musculus
Database: MSigDB 2026.2.Mm, Mammalian Phenotype Ontology
Description: any structural anomaly of the ventral part of the diencephalon extending from the region of the optic chiasm to the caudal border of the mammillary bodies and forming the inferior and lateral walls of the third ventricle; this region regulates the autonomic nervous system via hormone production and release
Exact source: MP:0000837

Members (43):
Apaf1, Arnt2, Avp, Bbip1, Cul3, Cycs, Ebf2, Elp2, Esr1, Fgf8, Foxb1, Fyn, Gli3, Gm2a, Gpr101, Grn, Hap1, Hesx1, Kiss1r, Naglu, Ncoa6, Ndn, Nkx2-1, Nr5a1, Opn4,
Otp, Peg3, Pou3f2, Rax, Rsph9, Shisa2, Sim1, Sox3, Svbp, Tet1, Tph2, Tub, Ubb, Ucp2, Vac14, Vax1, Zg16, Zic5
